Kniest dysplasia
Danio rerio, Alliance of Genome Resources disease annotations

An osteochondrodysplasia that has material basis in a mutation in the COL2A1 gene which results in dwarfism with a short trunk and limbs as well as vision and hearing problems. The disease has symptom large joints, has symptom wide set eyes, has symptom round flat face.

Identifier: DOID:0080045
Synonyms: Kniest Chondrodystrophy; Kniest Syndrome; Swiss Cheese Cartilage Dysplasia
Parent terms: is a autosomal dominant disease; is a osteochondrodysplasia; is a cleft palate; is a collagen disease; is a Hyaline Membrane Disease; is a Dwarfism
Evidence codes: IEA electronic annotation

Associated genes (2):
- col2a1a (collagen, type II, alpha 1a): implicated via orthology, IEA based on COL2A1 (Hsa)
- col2a1b (collagen, type II, alpha 1b): implicated via orthology, IEA based on COL2A1 (Hsa)
